abnormal external carotid artery origin
Mus musculus, Mouse Genome Informatics, Mammalian Phenotype annotations of single-gene genotypes

any anomaly in the location from which the external carotid artery arises

Identifier: MP:0013995
Parent terms: is a abnormal external carotid artery morphology

Genes whose perturbation gives this phenotype (4):
- Brd2 (bromodomain containing 2): Brd2<em1(IMPC)Wtsi>/Brd2<em1(IMPC)Wtsi>
- Gas2l2 (growth arrest-specific 2 like 2): Gas2l2<tm1a(KOMP)Wtsi>/Gas2l2<tm1a(KOMP)Wtsi>
- Nsun2 (NOL1/NOP2/Sun domain family member 2): Nsun2<tm1a(EUCOMM)Wtsi>/Nsun2<tm1a(EUCOMM)Wtsi>
- Tulp4 (TUB like protein 4): Tulp4<tm1a(KOMP)Wtsi>/Tulp4<tm1a(KOMP)Wtsi> PMID:38115643
